GO term: flap-structured DNA binding
Species: Caenorhabditis elegans
Database: Gene Ontology annotations
Description: Binding to a flap structure in DNA. A DNA flap structure is one in which a single-stranded length of DNA or RNA protrudes from a double-stranded DNA molecule.
Identifier: GO:0070336
Parent terms: is a DNA binding
Aspect: molecular function
Evidence codes: IBA biological aspect of ancestor

Genes annotated directly (1):
- fan-1 (Fanconi-associated nuclease;Fanconi-associated nuclease 1 homolog): enables, IBA
